PMC11052502__F4
Homo sapiens, Harmonizome dataset PFOCR Pathway Figure Associations 2024

Results of PPI, KEGG, Reactome, and GO analysis of 19 common proteins that were targets of 1-MNA and RA-associated gene targets (Pathway Figure Optical Character Recognition, )

Study: PMC11052502
Link: https://pfocr.wikipathways.org/figures/PMC11052502__F4.html
Set type: pathway
Association: protein-pathway associations extracted from figures in published literature
Measurement: association by literature curation

Genes (18):
PARP1, INSR, PDPK1, CASP1, MMP8, MAPK14, GSK3B, F10, MMP9, TGFB2, EIF4E, MMP3, DPEP1, GSTM2, CDK2, XIAP, PDE4D, LCK
